microRNA set: Cdkn2aipnl
Species: Mus musculus
Database: miEAA, miRTarBase mature

microRNAs (2):
mmu-miR-199a-5p mmu-miR-763
